GO term: sphinganine-1-phosphate aldolase activity
Species: Bos taurus
Database: Gene Ontology annotations
Description: Catalysis of the reaction: sphinganine 1-phosphate = phosphoethanolamine + palmitaldehyde.
Identifier: GO:0008117
Parent terms: is a aldehyde-lyase activity
Aspect: molecular function
Evidence codes: IEA electronic annotation

Genes annotated directly (1):
- SGPL1 (sphingosine-1-phosphate lyase 1): enables, IEA
